Disease: borna disease
Species: Saccharomyces cerevisiae S288C
Database: Alliance of Genome Resources disease annotations
Description: A viral infectious disease that results in infection, which affects dopaminergic neurotransmission located in central nervous system, has material basis in Borna disease virus (Orthobornavirus bornaense), which is transmitted by contact with infected oronasal secretions. The infection has symptom mood disturbances, has symptom behaviour disturbances, has symptom cognitive disturbances, has symptom neurologic disturbances, and has symptom movement impairment.
Identifier: DOID:5154
Synonyms: enzootic encephalomyelitis
Parent terms: is a Central Nervous System Infections; is a Animal Diseases; is a Mononegavirales Infections
Evidence codes: IEA electronic annotation

Associated genes (1):
- YGR054W (translation initiation factor 2A): marker via orthology, IEA based on Eif2a (Rno)
